abnormal hair shaft melanin granule morphology
Mus musculus (genes given as human orthologs), Harmonizome dataset MPO Gene-Phenotype Associations

any structural anomaly of pigment polymers in the hair shaft (Mammalian Phenotype Ontology, MP_0008731)

Link: http://www.informatics.jax.org/searches/Phat.cgi?id=MP:0008731
Set type: phenotype
Association: gene-phenotype associations from phenotyping studies of knockout mice
Measurement: association by various assays depending on phenotype

Genes (10):
ARCN1 ATP7A FOXN1 GATA3 LIPH LYST MITF PMEL SLC24A5 ZDHHC21
